# ABC-type fatty-acyl-CoA transporter activity (GO:0015607)

Organism: Mus musculus
Source: miEAA, GO Annotations indirect mature

microRNAs (4):
mmu-miR-34b-5p, mmu-miR-9-5p, mmu-miR-541-5p, mmu-miR-24-3p
